GO term: vitamin B6 metabolic process
Species: Pseudomonas aeruginosa PAO1
Database: Gene Ontology annotations
Description: The chemical reactions and pathways involving any of the vitamin B6 compounds: pyridoxal, pyridoxamine and pyridoxine and the active form, pyridoxal phosphate.
Identifier: GO:0042816
Synonyms: vitamin B6 metabolism
Parent terms: is a vitamin metabolic process; is a pyridine-containing compound metabolic process
Child terms with annotated genes: pyridoxine metabolic process (8); vitamin B6 biosynthetic process (9); pyridoxal 5'-phosphate metabolic process (7)
Aspect: biological process
Evidence codes: IEA electronic annotation

Genes annotated directly: involved in, IEA (4):
- phzG2 (pyridoxamine 5'-phosphate oxidase)
- pdxH (pyridoxine/pyridoxamine 5'-phosphate oxidase)
- pdxY (pyridoxamine kinase)
- phzG1 (pyridoxamine 5'-phosphate oxidase)

Further genes annotated to more specific terms (5):
epd serC pdxB pdxA pdxJ
